TP53 Network(Homo sapiens)
Homo sapiens, Harmonizome dataset WikiPathways Pathways

Link: http://www.wikipathways.org/instance/WP1742_r71700
Set type: pathway

Genes (21):
- MIR3191 (microRNA 3191)
- BAX (BCL2 associated X, apoptosis regulator)
- BCL2 (BCL2 apoptosis regulator)
- BBC3 (BCL2 binding component 3)
- PMAIP1 (phorbol-12-myristate-13-acetate-induced protein 1)
- TNFSF10 (TNF superfamily member 10)
- GADD45A (growth arrest and DNA damage inducible alpha)
- TP53 (tumor protein p53)
- MYC (MYC proto-oncogene, bHLH transcription factor)
- TP73 (tumor protein p73)
- SUMO1 (small ubiquitin like modifier 1)
- TP63 (tumor protein p63)
- MDM2 (MDM2 proto-oncogene)
- BOK (BCL2 family apoptosis regulator BOK)
- CDKN1A (cyclin dependent kinase inhibitor 1A)
- ABL1 (ABL proto-oncogene 1, non-receptor tyrosine kinase)
- BID (BH3 interacting domain death agonist)
- ATM (ATM serine/threonine kinase)
- MIR3190 (microRNA 3190)
- OTX2 (orthodenticle homeobox 2)
- CDKN2A (cyclin dependent kinase inhibitor 2A)
